1-chloro-2,4-dinitrobenzene
Homo sapiens, DSigDB

Evidence: PubChem bioassay activity

Targets (16):
- VDR (vitamin D receptor): Potency 21.8751 uM; Potency 22.2181 uM
- TNFRSF10B (TNF receptor superfamily member 10b)
- IL1B (interleukin 1 beta)
- CYP19A1 (cytochrome P450 family 19 subfamily A member 1): Potency 6.2064 uM; Potency 8.6349 uM
- IDH1 (isocitrate dehydrogenase (NADP(+)) 1): Potency 5.1735 uM; Potency 14.1254 uM
- HCRTR1 (hypocretin receptor 1)
- MDM4 (MDM4 regulator of p53)
- PPARG (peroxisome proliferator activated receptor gamma): Potency 8.7086 uM; Potency 8.8452 uM
- MDM2 (MDM2 proto-oncogene)
- NR1H4 (nuclear receptor subfamily 1 group H member 4): Potency 35.4813 uM
- ADRB2 (adrenoceptor beta 2)
- SMAD3 (SMAD family member 3): Potency 5.0119 uM
- ATXN2 (ataxin 2): Potency 17.7828 uM
- CFTR (CF transmembrane conductance regulator)
- AR (androgen receptor): Potency 8.6349 uM; Potency 8.7668 uM; Potency 9.9244 uM; Potency 19.4962 uM
- TDP1 (tyrosyl-DNA phosphodiesterase 1): Potency 1.122 uM; Potency 1.4125 uM; Potency 3.6626 uM; Potency 4.6109 uM
